Organism: Mus musculus
Source: MSigDB 2026.2.Mm, Mammalian Phenotype Ontology

Members (17):
H2-Q10, Kctd9, Arhgef1, Ube3c, Asb2, Pclaf, Cox14, Arpc1b, Bach2, Spink6, Gm36723, Tmprss6, Il18bp, Gmds, Cog6, Spink14, Pgap4

Set: MP_ABNORMAL_IMMATURE_NK_CELL_NUMBER
anomaly in the number of NK cells lacking expression of the maturation marker CD11b
Exact source: MP:0013665
